calcium-dependent protein kinase activity
Homo sapiens, Harmonizome dataset GO Molecular Function Annotations 2023

Catalysis of the reaction: a protein + ATP = a phosphoprotein + ADP. This reaction requires the presence of calcium. (Gene Ontology, GO_0010857)

Link: http://amigo.geneontology.org/amigo/term/GO:0010857
Set type: molecular function
Association: gene-molecular function associations from curated gene annotations
Measurement: association by literature curation

Genes (8):
CAMK2B CAMK4 MAPKAPK2 MAPKAPK3 MAPKAPK5 MKNK1 MKNK2 PINK1
